influenza
Homo sapiens, Alliance of Genome Resources disease annotations

A viral infectious disease that results in infection, located in respiratory tract, has material basis in Influenzavirus A (Alphainfluenzavirus), has material basis in Influenzavirus B (Betainfluenzavirus), or has material basis in Influenzavirus C (Gammainfluenzavirus), which are transmitted by droplet spread of oronasal secretions during coughing, sneezing, or talking from an infected person. It is a highly contagious disease that affects birds and mammals and has symptom chills, has symptom fever, has symptom sore throat, has symptom runny nose, has symptom muscle pains, has symptom severe headache, has symptom cough, and has symptom weakness.

Identifier: DOID:8469
Synonyms: flu; grippe; influenza with non-respiratory manifestation; influenza with other manifestations
Parent terms: is a respiratory system disease; is a Orthomyxoviridae Infections
Child terms with annotated genes: swine influenza (2); avian influenza (3)
Evidence codes: IAGP association of genotype and phenotype; IDA direct assay; IEA electronic annotation; IEP expression pattern; IMP mutant phenotype

Associated genes (27):
- KIR3DS1 (killer cell immunoglobulin like receptor, three Ig domains and short cytoplasmic tail 1): implicated, IAGP PMID:22652695
- CSF2 (colony stimulating factor 2): implicated, IDA PMID:20427198
- IL1RN (interleukin 1 receptor antagonist): marker, IEP PMID:20840779 | implicated, IDA PMID:9439800
- SAA1 (serum amyloid A1): marker, IEP PMID:24888898
- HBB (hemoglobin subunit beta): implicated, IDA PMID:38296292
- TNF (tumor necrosis factor): marker, IEP PMID:21062445
- FAM157A (family with sequence similarity 157 member A): marker, IEP PMID:24888898
- IL32 (interleukin 32): marker, IEP PMID:18414668; IEP PMID:19291698; IEP PMID:22277801
- SFTPD (surfactant protein D): implicated via orthology, IEA based on Sftpd (Rno)
- MX1 (MX dynamin like GTPase 1): implicated, IMP PMID:30945621; IMP PMID:31653718
- CD209 (CD209 molecule): marker, IEP PMID:21191006
- TLR2 (toll like receptor 2): marker, IEP PMID:18657324
- IL27 (interleukin 27): marker, IEP PMID:22343630
- IL2 (interleukin 2): marker, IEP PMID:21603856
- CCR5 (C-C motif chemokine receptor 5): implicated, IAGP PMID:20875295
- IFITM3 (interferon induced transmembrane protein 3): implicated, IAGP
- CAT (catalase): implicated, IDA PMID:19959187
- CRP (C-reactive protein): marker, IEP PMID:21509252
- DUOX1 (dual oxidase 1): marker, IEP PMID:24888898
- PPIA (peptidylprolyl isomerase A): implicated, IMP PMID:27354005
- TNFRSF1A (TNF receptor superfamily member 1A): marker, IEP PMID:19497758
- IL15 (interleukin 15): implicated, IMP PMID:19234203
- HLA-G (major histocompatibility complex, class I, G): marker, IEP PMID:21087648
- IL13 (interleukin 13): marker, IEP PMID:20003352
- CD274 (CD274 molecule): marker, IEP PMID:24187568
- HLA-DRB1 (major histocompatibility complex, class II, DR beta 1): implicated, IMP PMID:19386707
- ABO (ABO, alpha 1-3-N-acetylgalactosaminyltransferase and alpha 1-3-galactosyltransferase): implicated, IAGP PMID:4375858; IAGP PMID:6189297

Further genes annotated to more specific terms (4):
- ACE2 (angiotensin converting enzyme 2)
- AICDA (activation induced cytidine deaminase)
- PIK3CG (phosphatidylinositol-4,5-bisphosphate 3-kinase catalytic subunit gamma)
- PTGS2 (prostaglandin-endoperoxide synthase 2)
